Organism: Homo sapiens
Source: Enrichr library DisGeNET
Set type: genes associated with a disease
Resource: https://www.disgenet.org

Genes (35):
RGS2, MCM2, INSR, RBP4, CYP2D6, COMT, BMP5, SLC3A2, TGFB1, VEGFA, DRD3, ASPH, LEP, ORC4, ORC3, CDC45, MTOR, ORC1, MCM5, DRD2, DISC1, TLR4, CDT1, COL1A1, GMNN,
CYP4F3, NFKB1, CDC6, MYH9, PDPN, SLC6A3, ATR, CCN2, MAOB, ORC6

Gene list: EAR, PATELLA, SHORT STATURE SYNDROME
